# response to oxidative stress

Organism: Saccharomyces cerevisiae S288C
Source: Gene Ontology annotations
Aspect: biological process
Evidence codes: IBA biological aspect of ancestor; IDA direct assay; IEA electronic annotation; IMP mutant phenotype; NAS non-traceable author statement

Any process that results in a change in state or activity of a cell or an organism (in terms of movement, secretion, enzyme production, gene expression, etc.) as a result of oxidative stress, a state often resulting from exposure to high levels of reactive oxygen species, e.g. superoxide anions, hydrogen peroxide (H2O2), and hydroxyl radicals.

Genes annotated directly (15):
- ECM5 (Ecm5p): involved in, NAS PMID:23878396
- DCS1 (5'-(N(7)-methyl 5'-triphosphoguanosine)-(mRNA) diphosphatase): involved in, IDA PMID:15240832; IEA
- HSP12 (lipid-binding protein HSP12): involved in, IMP PMID:20797624
- RPD3 (histone deacetylase RPD3): involved in, NAS PMID:23878396
- YFH1 (ferroxidase): involved in, IMP PMID:16371422
- SHM2 (glycine hydroxymethyltransferase SHM2): involved in, NAS PMID:26527276
- SER33 (phosphoglycerate dehydrogenase SER33): involved in, NAS PMID:26527276
- SNT2 (DNA-binding E3 ubiquitin-protein ligase SNT2): involved in, NAS PMID:23878396
- SAM1 (methionine adenosyltransferase SAM1): involved in, NAS PMID:26527276
- CDC19 (pyruvate kinase CDC19): involved in, NAS PMID:26527276
- ACS2 (acetate--CoA ligase ACS2): involved in, NAS PMID:26527276
- SER3 (phosphoglycerate dehydrogenase SER3): involved in, NAS PMID:26527276
- HMX1 (Hmx1p): involved in, IMP PMID:21081499; IBA
- DCS2 (5'-(N(7)-methyl 5'-triphosphoguanosine)-(mRNA) diphosphatase): involved in, IDA PMID:15240832; IEA
- SAM2 (methionine adenosyltransferase SAM2): involved in, NAS PMID:26527276

Genes annotated directly: involved in, IEA (10):
CCP1, CTA1, CTT1, GPX1, GPX2, HYR1, MXR2, SVF1, YDR222W, YLR225C

Genes annotated directly: involved in, IBA (4):
- OXR1 (Oxr1p)
- TSA2 (thioredoxin peroxidase TSA2)
- RTC5 (Rtc5p)
- TSA1 (thioredoxin peroxidase TSA1)

Complexes and other annotated entities (2):
- SESAME metabolic enzyme complex: involved in, NAS PMID:26527276
- SNT2C histone deacetylase complex: involved in, NAS PMID:23878396

Further genes annotated to more specific terms (104):
- AAT2 (aspartate transaminase AAT2)
- AFG1 (Afg1p)
- AHP1 (thioredoxin peroxidase AHP1)
- AIF1 (Aif1p)
- AIM25 (Aim25p)
- ALO1 (D-arabinono-1,4-lactone oxidase)
- ASK10 (Ask10p)
- ATX1 (copper metallochaperone ATX1)
- CCS1 (copper chaperone CCS1)
- CMK1 (calmodulin-dependent protein kinase CMK1)
- CMK2 (calmodulin-dependent protein kinase CMK2)
- CUP1-1 (metallothionein CUP1-1)
- CUP1-2 (metallothionein CUP1-2)
- DDR2 (Ddr2p)
- DOT5 (thioredoxin peroxidase DOT5)
- DRE2 (electron carrier DRE2)
- EOS1 (Eos1p)
- ERV1 (flavin-linked sulfhydryl oxidase)
- FAP7 (nucleoside-triphosphatase)
- FRM2 (type II nitroreductase)
- GAD1 (glutamate decarboxylase GAD1)
- GCY1 (glycerol 2-dehydrogenase (NADP(+)) GCY1)
- GET3 (guanine nucleotide exchange factor GET3)
- GLR1 (glutathione-disulfide reductase GLR1)
- GND1 (phosphogluconate dehydrogenase (decarboxylating) GND1)
- GRE3 (trifunctional aldehyde reductase/xylose reductase/glucose 1-dehydrogenase (NADP(+)))
- GRR1 (SCF ubiquitin ligase complex subunit GRR1)
- GRX1 (dithiol glutaredoxin GRX1)
- GRX2 (dithiol glutaredoxin GRX2)
- GRX4 (monothiol glutaredoxin GRX4)
- GRX5 (monothiol glutaredoxin GRX5)
- GRX6 (glutathione-disulfide reductase GRX6)
- GRX7 (glutathione-disulfide reductase GRX7)
- GSH1 (glutamate--cysteine ligase)
- GTR1 (Rag GTPase GTR1)
- GTR2 (Gtr2p)
- HBN1 (putative nitroreductase)
- HCM1 (Hcm1p)
- HEF3 (translation elongation factor EF-3)
- HOG1 (mitogen-activated protein kinase HOG1)
- HSP31 (glutathione-independent methylglyoxalase)
- HSP42 (heat shock protein HSP42)
- IML1 (GTPase-activating protein IML1)
- LOT6 (flavin-dependent quinone reductase)
- LTV1 (ribosome biogenesis protein LTV1)
- MCR1 (cytochrome-b5 reductase)
- MHR1 (mitochondrial 54S ribosomal protein mL67 MHR1)
- MRP1 (mitochondrial 37S ribosomal protein mS43 MRP1)
- MSN2 (stress-responsive transcriptional activator MSN2)
- MSN4 (stress-responsive transcriptional activator MSN4)
- MTL1 (Mtl1p)
- MXR1 (peptide-methionine-S-sulfoxide reductase)
- NCE103 (carbonate dehydratase NCE103)
- NCL1 (tRNA (cytosine-C5-)-methyltransferase)
- NQM1 (sedoheptulose-7-phosphate:D-glyceraldehyde-3-phosphate transaldolase NQM1)
- NTG1 (bifunctional N-glycosylase/AP lyase NTG1)
- OCA1 (putative tyrosine protein phosphatase OCA1)
- PAD1 (phenylacrylic acid decarboxylase PAD1)
- PIM1 (ATP-dependent Lon protease PIM1)
- POS5 (NADH kinase)
- PRX1 (thioredoxin peroxidase PRX1)
- RCK1 (putative serine/threonine protein kinase RCK1)
- RCK2 (serine/threonine protein kinase RCK2)
- RHO5 (Rho family GTPase RHO5)
- RIM15 (protein kinase RIM15)
- RSM26 (mitochondrial 37S ribosomal protein mS42 RSM26)
- SCH9 (serine/threonine protein kinase SCH9)
- SCO1 (Cu-binding protein SCO1)
- SCO2 (putative thioredoxin peroxidase SCO2)
- SDH8 (Sdh8p)
- SIT4 (type 2A-related serine/threonine-protein phosphatase SIT4)
- SKN7 (kinase-regulated stress-responsive transcription factor SKN7)
- SOD1 (superoxide dismutase SOD1)
- SOD2 (superoxide dismutase SOD2)
- SRX1 (sulfiredoxin)
- STB5 (Stb5p)
- STE20 (mitogen-activated protein kinase kinase kinase kinase STE20)
- TAH18 (NAPDH-dependent diflavin reductase)
- TDA1 (protein kinase TDA1)
- TIM18 (Tim18p)
- TOR1 (phosphatidylinositol kinase-related protein kinase TOR1)
- TPO1 (polyamine transporter TPO1)
- TRM3 (tRNA (guanosine(18)-2'-O)-methyltransferase)
- TRR1 (thioredoxin-disulfide reductase TRR1)
- TRR2 (thioredoxin-disulfide reductase TRR2)
- TRX3 (Trx3p)
- UBA4 (Uba4p)
- UBP2 (ubiquitin-specific protease UBP2)
- UGA2 (succinate-semialdehyde dehydrogenase (NAD(P)(+)))
- URM1 (ubiquitin-related modifier URM1)
- WHI2 (Whi2p)
- YAP1 (DNA-binding transcription factor YAP1)
- YAR1 (Yar1p)
- YBL055C (3'-5'-exodeoxyribonuclease)
- YBP1 (Ybp1p)
- YBP2 (Ybp2p)
- YDL124W (aldo-keto reductase superfamily protein)
- YHB1 (flavohemoglobin)
- YJR096W (aldo-keto reductase superfamily protein)
- YKL069W (L-methionine (R)-S-oxide reductase)
- YPR1 (trifunctional aldehyde reductase/carbonyl reductase (NADPH)/glucose 1-dehydrogenase (NADP(+)) YPR1)
- YRR1 (Yrr1p)
- ZTA1 (NADPH:quinone reductase)
- ZWF1 (glucose-6-phosphate dehydrogenase)

Identifier: GO:0006979
Parent terms: is a response to stress
Child terms with annotated genes: response to reactive oxygen species (27); response to hydroperoxide (1); cellular response to oxidative stress (113)
